GO term: adenine binding
Species: Mus musculus
Database: Gene Ontology annotations
Description: Binding to adenine, a purine base.
Identifier: GO:0002055
Synonyms: 6-aminopurine binding
Parent terms: is a purine nucleobase binding
Aspect: molecular function
Evidence codes: IBA biological aspect of ancestor; IDA direct assay

Genes annotated directly (1):
- Aprt (adenine phosphoribosyl transferase): enables, IDA PMID:9218001; IBA
